# gut (part 1 of 2)

Organism: Mus musculus
Source: Alliance of Genome Resources curated wild-type expression
Aspect: anatomical structure
Further genes annotated only to more specific terms: 7043

Genes expressed here (765):
- 9530018H14Rik: (TS21, RNA in situ) PMID:31838787
- Acan: (TS20, RNA in situ) PMID:41155247
- Acta2: (TS20, immunohistochemistry) PMID:38581949; (TS25, immunohistochemistry) PMID:9834195; 3 more
- Acvr1: (TS13, immunohistochemistry) PMID:10704880; (TS15, immunohistochemistry) PMID:10704880; 1 more
- Adam11: (TS27, RNA in situ) PMID:21068328
- Adam12: (TS17, RNA in situ) PMID:9622634; (TS21, RNA in situ) PMID:9622634
- Adamts9: (TS25, RNA in situ) PMID:15939373
- Adap2: (TS13, RNA in situ) PMID:24711647; (TS15, RNA in situ) PMID:24711647; 1 more
- Adarb1 (adenosine deaminase, RNA-specific, B1): (TS17, RNA in situ) PMID:12466854
- Add2: (TS23, RNA in situ) PMID:21267068
- Adgra3: (TS17, RNA in situ) PMID:18848646
- Aebp2: (TS13, RNA in situ) PMID:21362171
- Afp: (TS26, RNase protection) PMID:7523852; (TS28, knock-in reporter) PMID:12297623
- Agpat3: (TS17, RNA in situ) PMID:12466854
- Ahr: (TS22, RNA in situ) PMID:29031500; (TS21, RNA in situ) PMID:9545558
- AI661453: (TS13, RNA in situ) PMID:22008794
- Aire: (TS22, RNA in situ) PMID:12466854
- Akr1a1: (TS14, RNA in situ) PMID:10842086
- Alcam: (TS15, RNA in situ) PMID:17409743
- Aldh1a1 (aldehyde dehydrogenase family 1, subfamily A1): (TS20, RNA in situ) PMID:18561907; (TS22, RNA in situ) PMID:18561907
- Aldh1a2: (TS22, immunohistochemistry) PMID:18561907; (TS20, RNA in situ) PMID:18561907; 1 more
- Aldh1a3: (TS22, RNA in situ) PMID:18561907; (TS20, RNA in situ) PMID:18561907
- Alk: (TS22, immunohistochemistry) PMID:16458083
- Ambp: (TS20, immunohistochemistry) PMID:12204273; (TS17, RNA in situ) PMID:12204273; 1 more
- Amy: (TS23, northern) PMID:2294404; (TS22, northern) PMID:2294404
- Angpt2: (TS22, RT-PCR) PMID:19164599; (TS19, RT-PCR) PMID:19164599; 1 more
- Ankrd54: (TS16, RNA in situ) PMID:19064729
- Aoc3 (amine oxidase, copper containing 3): (TS25, immunohistochemistry) PMID:18729210; (TS28, western) PMID:18729210; 2 more
- Aplnr: (TS15, RNA in situ) PMID:10473142
- Apob: (TS15, western) PMID:25009997
- App: (TS17, RNA in situ) PMID:12466854; (TS22, RNA in situ) PMID:12466854
- Araf: (TS24, northern) PMID:1690378
- Arid1b: (TS15, RNA in situ) PMID:21647563
- Arnt: (TS17, immunohistochemistry) PMID:11074397; (TS23, immunohistochemistry) PMID:11074397; 1 more
- Atcay: (TS24, RNA in situ) PMID:14556008
- Ate1: (TS17, knock-in reporter) PMID:12098698; (TS15, knock-in reporter) PMID:12098698
- Atp5pf: (TS17, RNA in situ) PMID:12466854; (TS22, RNA in situ) PMID:12466854
- Atp5po: (TS17, RNA in situ) PMID:12466854; (TS22, RNA in situ) PMID:12466854
- Atxn1: (TS22, RNA in situ) PMID:8789437
- Atxn7: (TS23, immunohistochemistry) PMID:12039035; (TS21, immunohistochemistry) PMID:12039035; 2 more
- B3galt5: (TS17, RNA in situ) PMID:12466854
- Bace2: (TS17, RNA in situ) PMID:12466854
- Bach1: (TS17, RNA in situ) PMID:12466854
- Bcl2: (TS20, immunohistochemistry) PMID:8030757; (TS22, immunohistochemistry) PMID:8030757; 1 more
- Bcs1l: (TS27, RNA in situ) PMID:17049929; (TS21, immunohistochemistry) PMID:17049929; 5 more
- Bex1: (TS20, immunohistochemistry) PMID:26586200
- Bicc1 (BicC family RNA binding protein 1): (TS24, immunohistochemistry) PMID:24594709
- Bmp1: (TS21, RNA in situ) PMID:29031500; (TS22, RNA in situ) PMID:29031500; 1 more
- Bmp2: (TS17, RNA in situ) PMID:19393343
- Bmp3: (TS13, RNA in situ) PMID:9056639
- Bmp4: (TS20, RNA in situ) PMID:8898217; (TS21, RNA in situ) PMID:8898217; 3 more
- Bmp7: (TS15, RNA in situ) PMID:9056639; (TS15, RNA in situ) PMID:19393343; 3 more
- Bmpr1b: (TS14, RNA in situ) PMID:19393343; (TS13, RNA in situ) PMID:19393343; 2 more
- Bmpr2 (bone morphogenetic protein receptor type 2): (TS19, RNA in situ) PMID:29031500; (TS17, RNA in situ) PMID:19393343; 3 more
- Bmx: (TS28, RT-PCR) PMID:9373244
- Bnc2: (TS15, knock-in reporter) PMID:19706529
- Boc: (TS24, RNA in situ) PMID:11891987; (TS17, RNA in situ) PMID:11891987
- Braf: (TS24, northern) PMID:1690378
- Brwd1: (TS20, RNA in situ) PMID:12889071; (TS20, immunohistochemistry) PMID:12889071; 2 more
- Btg3: (TS22, RNA in situ) PMID:12466854; (TS17, RNA in situ) PMID:12466854
- C2cd2: (TS17, RNA in situ) PMID:12466854; (TS22, RNA in situ) PMID:12466854
- Calr: (TS15, immunohistochemistry) PMID:25009997
- Cartpt: (TS19, RNA in situ) PMID:16632597
- Casp2: (TS28, RT-PCR)
- Cbr1: (TS17, RNA in situ) PMID:12466854; (TS22, RNA in situ) PMID:12466854
- Cbr3: (TS17, RNA in situ) PMID:12466854; (TS22, RNA in situ) PMID:12466854
- Cbs: (TS17, RNA in situ) PMID:12466854
- Ccbe1: (TS15, immunohistochemistry) PMID:22252499
- Ccdc186: (TS27, western) PMID:27293546
- Ccdc47: (TS15, western) PMID:25009997; (TS15, immunohistochemistry) PMID:25009997
- Cct8: (TS17, RNA in situ) PMID:12466854; (TS22, RNA in situ) PMID:12466854
- Cd34: (TS16, RT-PCR) PMID:9058795; (TS15, RT-PCR) PMID:9058795; 3 more
- Cdc25a (cell division cycle 25A): (TS17, RNA in situ) PMID:7635051
- Cdc45: (TS20, RNA in situ) PMID:10051334; (TS22, RNA in situ) PMID:10051334; 1 more
- Cdh1: (TS24, knock-in reporter) PMID:15673570; (TS19, knock-in reporter) PMID:15673570
- Cdh2: (TS20, immunohistochemistry) PMID:9240562
- Cdh3: (TS17, RNA in situ) PMID:15805154; (TS19, RNA in situ) PMID:15805154
- Cdh4: (TS26, northern) PMID:7493641
- Cdkn1c: (TS25, immunohistochemistry) PMID:11218061; (TS23, immunohistochemistry) PMID:11218061
- Cdx1: (TS20, immunohistochemistry) PMID:11040183; (TS22, immunohistochemistry) PMID:11040183
- Cdx2: (TS14, immunohistochemistry) PMID:19097184; (TS15, immunohistochemistry) PMID:8573715; 5 more
- Ceacam1: (TS17, immunohistochemistry) PMID:8896983
- Cfap298: (TS17, RNA in situ) PMID:12466854; (TS22, RNA in situ) PMID:12466854
- Cfap410 (cilia and flagella associated protein 410): (TS17, RNA in situ) PMID:12466854; (TS22, RNA in situ) PMID:12466854
- Cfl1 (cofilin 1, non-muscle): (TS28, western) PMID:15649475
- Chaf1b: (TS17, RNA in situ) PMID:12466854; (TS22, RNA in situ) PMID:12466854
- Chd2: (TS22, RNA in situ) PMID:30277262
- Chd7: (TS20, RNA in situ) PMID:30277262
- Chd8: (TS20, RNA in situ) PMID:30277262; (TS22, RNA in situ) PMID:30277262
- Chodl: (TS17, RNA in situ) PMID:12466854
- Chrdl1: (TS21, RNA in situ) PMID:11118896
- Chtop: (TS24, immunohistochemistry) PMID:19858291
- Cib2: (TS21, RNA in situ) PMID:18611855
- Cldn14: (TS22, RNA in situ) PMID:12466854; (TS17, RNA in situ) PMID:12466854
- Cldn17: (TS15, RNA in situ) PMID:12466855
- Cldn6: (TS17, RNA in situ) PMID:18213590; (TS15, RNA in situ) PMID:14613977; 2 more
- Cldn8: (TS17, RNA in situ) PMID:12466854; (TS22, RNA in situ) PMID:12466854
- Clec2d: (TS28, northern) PMID:11278931
- Clic6: (TS22, RNA in situ) PMID:12466854; (TS17, RNA in situ) PMID:12466854; 1 more
- Cluh: (TS28, western) PMID:28188211
- Cnbp: (TS15, RNA in situ)
- Cnn1: (TS22, RNA in situ) PMID:8550594; (TS21, RNA in situ) PMID:8636144
- Cobl: (TS17, knock-in reporter) PMID:7586755; (TS13, RNA in situ) PMID:7586755; 2 more
- Col1a1: (TS19, RT-PCR) PMID:8806434
- Col23a1: (TS22, RNA in situ) PMID:16728390
- Col2a1: (TS15, RNA in situ) PMID:9119111; (TS20, RNA in situ) PMID:9119111; 4 more
- Col6a1: (TS17, RNA in situ) PMID:12466854; (TS19, RT-PCR) PMID:8806434
- Col6a2: (TS17, RNA in situ) PMID:12466854; (TS19, RT-PCR) PMID:8806434
- Col6a3: (TS19, RT-PCR) PMID:8806434
- Col6a4: (TS25, immunohistochemistry) PMID:24563484
- Col6a5: (TS25, immunohistochemistry) PMID:24563484
- Cox4i1: (TS26, northern) PMID:9559644
- Cpm: (TS13, RNA in situ) PMID:18973680
- Crabp1 (cellular retinoic acid binding protein I): (TS16, immunohistochemistry) PMID:8392461
- Cryaa: (TS22, RNA in situ) PMID:12466854
- Cryzl1: (TS17, RNA in situ) PMID:12466854
- Cspg4: (TS22, immunohistochemistry) PMID:12598306
- Csrp1: (TS23, RNA in situ) PMID:9815145
- Cstb: (TS17, RNA in situ) PMID:12466854; (TS22, RNA in situ) PMID:12466854
- Ctnna2: (TS23, immunohistochemistry) PMID:8174789
- Ctnnal1: (TS17, knock-in reporter) PMID:32258033
- Ctnnb1: (TS25, immunohistochemistry) PMID:9847250
- Cxadr: (TS24, immunohistochemistry) PMID:15979067; (TS17, RNA in situ) PMID:12466854
- Cxcl12: (TS27, immunohistochemistry) PMID:19462459; (TS28, RT-PCR) PMID:19462459; 6 more
- Cxcl2: (TS22, immunohistochemistry) PMID:11444905
- Cyfip1: (TS22, RNA in situ) PMID:9756361
- Cyp26a1: (TS22, RNA in situ) PMID:18561907; (TS20, RNA in situ) PMID:18561907
- Cyp26b1: (TS20, RNA in situ) PMID:18561907; (TS22, RNA in situ) PMID:18561907
- Cyp3a11: (TS23, RNA in situ) PMID:21267068
- D16Ertd472e: (TS17, RNA in situ) PMID:12466854
- Daam1: (TS20, RNA in situ) PMID:15533824
- Dand5: (TS20, RT-PCR) PMID:31818953; (TS17, RT-PCR) PMID:31818953; 1 more
- Dcc: (TS28, RT-PCR) PMID:12798294; (TS27, RT-PCR) PMID:12798294; 4 more
- Derl1: (TS15, immunohistochemistry) PMID:25009997
- Dip2a: (TS28, RT-PCR) PMID:26605542
- Dlg1: (TS22, knock-in reporter) PMID:11238884
- Dll1: (TS21, knock-in reporter) PMID:10473134
- Dmrt2: (TS22, RT-PCR) PMID:12609607
- Dmrt3: (TS22, RT-PCR) PMID:12609607
- Dmrta1: (TS22, RT-PCR) PMID:12609607
- Dmrta2: (TS22, RT-PCR) PMID:12609607
- Dmrtc1a: (TS21, RT-PCR) PMID:16488114
- Dnaaf2: (TS13, RNA in situ) PMID:31107948; (TS15, RNA in situ) PMID:31107948
- Dnajc12: (TS20, RT-PCR) PMID:31818953; (TS17, RT-PCR) PMID:31818953; 1 more
- Donson: (TS17, RNA in situ) PMID:12466854
- Dop1b: (TS17, RNA in situ) PMID:12466854
- Dpyd: (TS23, RNA in situ) PMID:21267068
- Dpysl3: (TS19, RNA in situ) PMID:18565740; (TS19, RNA in situ) PMID:16632597
- Drg1: (TS22, RNA in situ) PMID:1280421
- Dsc2: (TS25, immunohistochemistry) PMID:9847250
- Dscam (DS cell adhesion molecule): (TS19, RNA in situ) PMID:9426258; (TS17, RNA in situ) PMID:12466854
- Dsp (desmoplakin): (TS25, immunohistochemistry) PMID:9847250
- Dstn: (TS28, western) PMID:15649475
- Dstyk (dual serine/threonine and tyrosine protein kinase): (TS26, RNA in situ) PMID:17123648
- Dtna (dystrobrevin alpha): (TS15, immunohistochemistry) PMID:15261837
- Dync2li1: (TS18, RNA in situ) PMID:14613977
- Dyrk1a: (TS22, RNA in situ) PMID:12466854; (TS17, RNA in situ) PMID:12466854
- Eaf2 (ELL associated factor 2): (TS18, RNA in situ) PMID:14517999
- Edn3: (TS17, RNA in situ) PMID:9895385; (TS20, RNA in situ) PMID:9895385
- Eem1: (TS23, immunohistochemistry) PMID:10822273
- Efnb1 (ephrin B1): (TS20, RNA in situ) PMID:7649373
- Emb: (TS13, RNA in situ) PMID:9639355
- Emilin3: (TS19, RNA in situ) PMID:22334695; (TS20, RNA in situ) PMID:22334695; 1 more
- Epcam: (TS15, immunohistochemistry) PMID:23209569; (TS17, immunohistochemistry) PMID:23209569; 1 more
- Epcip: (TS17, RNA in situ) PMID:12466854
- Epha2: (TS23, RNA in situ) PMID:7609620; (TS14, immunohistochemistry) PMID:8183555; 1 more
- Epha7: (TS18, RNA in situ) PMID:8750872
- Ephb3: (TS24, RNA in situ) PMID:7478528
- Eppk1: (TS13, immunohistochemistry) PMID:19382941
- Eps15: (TS20, immunohistochemistry) PMID:10906484; (TS22, immunohistochemistry) PMID:10906484
- Eps15l1: (TS20, immunohistochemistry) PMID:10906484; (TS22, immunohistochemistry) PMID:10906484
- Eps8: (TS24, RNA in situ) PMID:14565974
- Eps8l2: (TS24, RNA in situ) PMID:14565974
- Eps8l3: (TS22, RNA in situ) PMID:14565974; (TS24, RNA in situ) PMID:14565974
- Erg: (TS17, RNA in situ) PMID:12466854; (TS23, RNA in situ) PMID:10704859; 2 more
- Esam: (TS28, northern) PMID:11279107
- Esrra: (TS23, RNA in situ) PMID:9256346
- Etl4: (TS23, RNA in situ) PMID:26678520
- Ets1: (TS22, RNA in situ) PMID:15541767
- Ets2: (TS17, RNA in situ) PMID:12466854; (TS22, RNA in situ) PMID:12466854
- Eva1c: (TS22, RNA in situ) PMID:12466854; (TS17, RNA in situ) PMID:12466854
- Extl2 (exostosin-like glycosyltransferase 2): (TS21, RNA in situ) PMID:23395820
- Eya1: (TS21, RT-PCR) PMID:20956555; (TS20, RNA in situ) PMID:9006082; 4 more
- Eya2: (TS20, RNA in situ) PMID:9006082; (TS19, RNA in situ) PMID:9006082
- Fabp2: (TS13, RT-PCR) PMID:10725233; (TS15, RT-PCR) PMID:10725233
- Fabp7: (TS21, immunohistochemistry) PMID:28280459
- Fam89b: (TS24, northern) PMID:10512749
- Fap: (TS23, RNA in situ) PMID:21267068
- Fgf1: (TS21, northern) PMID:2318343; (TS21, RNA in situ) PMID:29031500; 3 more
- Fgf13: (TS19, RNA in situ) PMID:18565740
- Fgf2: (TS21, RT-PCR) PMID:11573950; (TS21, northern) PMID:11573950; 1 more
- Fgf5: (TS28, RT-PCR) PMID:9786939; (TS21, northern) PMID:2318343
- Fgfr1: (TS25, northern) PMID:8382556; (TS20, RNA in situ) PMID:1321062
- Fgfr2: (TS22, RNA in situ) PMID:16123981; (TS22, RNA in situ) PMID:8393815; 3 more
- Fgfr3: (TS25, northern) PMID:8382556
- Fgfr4: (TS22, RNA in situ) PMID:1723680
- Fhl2: (TS22, RNA in situ) PMID:10906474
- Fli1: (TS22, RNA in situ) PMID:12466854; (TS17, RNA in situ) PMID:12466854
- Flrt3: (TS15, knock-in reporter) PMID:18448090
- Fn1: (TS15, immunohistochemistry) PMID:8937746; (TS20, immunohistochemistry) PMID:8937746; 1 more
- Foxa1: (TS28, RNA in situ) PMID:8187630; (TS14, RNA in situ) PMID:8375339; 6 more
- Foxa2: (TS14, RNA in situ) PMID:8306889; (TS14, RNA in situ) PMID:7916661; 14 more
- Foxa3: (TS28, RNA in situ) PMID:8187630; (TS16, RNA in situ) PMID:8187630
- Foxc1: (TS26, northern) PMID:8798505; (TS28, northern) PMID:8798505; 1 more
- Foxd3: (TS20, RNA in situ) PMID:41155247
- Foxf1: (TS17, knock-in reporter) PMID:11943666; (TS20, RNA in situ) PMID:27166834
- Foxf2: (TS20, RNA in situ) PMID:14745957
- Fras1: (TS21, immunohistochemistry) PMID:17251066
- Frem1: (TS21, immunohistochemistry) PMID:17251066
- Frem2: (TS21, immunohistochemistry) PMID:17251066
- Frem3: (TS21, immunohistochemistry) PMID:17251066
- Fscn1 (fascin actin-bundling protein 1): (TS22, RNA in situ) PMID:15465486; (TS15, RNA in situ) PMID:15465486; 2 more
- Ftcd: (TS15, immunohistochemistry) PMID:25009997
- Furin: (TS12, RNA in situ) PMID:9811571
- Fut4: (TS15, immunohistochemistry) PMID:6113181
- Fzd2: (TS20, northern) PMID:10903145; (TS22, RNA in situ) PMID:10903145; 3 more
- Fzd6: (TS17, RNA in situ) PMID:10559494
- Fzd8 (frizzled class receptor 8): (TS17, RNA in situ) PMID:10559494
- Gabpa: (TS17, RNA in situ) PMID:12466854; (TS22, RNA in situ) PMID:12466854
- Gart: (TS17, RNA in situ) PMID:12466854; (TS22, RNA in situ) PMID:12466854
- Gata3: (TS12, RNA in situ) PMID:10631184
- Gatd3a: (TS17, RNA in situ) PMID:12466854
- Gcg: (TS17, RT-PCR) PMID:17936263; (TS15, immunohistochemistry) PMID:7867492
- Gdf6: (TS19, RNA in situ) PMID:29031500; (TS22, RNA in situ) PMID:29031500; 2 more
- Gdi2: (TS24, RNA in situ) PMID:7543319
- Gdnf: (TS23, RNA in situ) PMID:21267068
- Get1: (TS17, RNA in situ) PMID:12466854; (TS22, RNA in situ) PMID:12466854
- Gfra1: (TS21, immunohistochemistry) PMID:38581949; (TS20, immunohistochemistry) PMID:38581949; 3 more
- Gfra2: (TS19, immunohistochemistry) PMID:38581949
- Gfra3: (TS22, RNA in situ) PMID:9452475
- Gli1: (TS17, knock-in reporter) PMID:12361967; (TS13, knock-in reporter) PMID:12361967; 1 more
- Glis2: (TS22, RNA in situ) PMID:29031500
- Gm12606: (TS21, RT-PCR) PMID:29209359
- Gmnn: (TS28, northern) PMID:16924111
- Gng3: (TS19, RNA in situ) PMID:16632597
- Gpa33: (TS23, immunohistochemistry) PMID:11044613
- Gpc3: (TS15, RNA in situ) PMID:17107664
- Gpc6: (TS15, RNA in situ) PMID:17107664
- Gpx4 (glutathione peroxidase 4): (TS17, RNA in situ) PMID:16458079; (TS19, RNA in situ) PMID:16458079
- Gpx7: (TS23, RNA in situ) PMID:21267068
- Grb10: (TS22, knock-in reporter) PMID:12829789; (TS22, immunohistochemistry) PMID:12829789; 1 more
- Grb14: (TS22, immunohistochemistry) PMID:39343875
- Grb7: (TS22, immunohistochemistry) PMID:39343875
- Grem2 (gremlin 2, DAN family BMP antagonist): (TS17, knock-in reporter) PMID:9639362
- Grik1: (TS17, RNA in situ) PMID:12466854
- Gsdmd: (TS23, RT-PCR) PMID:18693275; (TS25, RT-PCR) PMID:18693275; 1 more
- Gtf2ird1: (TS28, knock-in reporter) PMID:17239664; (TS17, immunohistochemistry) PMID:12971990; 5 more
- H19: (TS27, northern) PMID:9344651
- H1f10: (TS21, immunohistochemistry) PMID:28766996
- H2bc4: (TS17, RNA in situ) PMID:12466854
- Hand1: (TS17, RNA in situ) PMID:7791788; (TS14, RNA in situ) PMID:7791788
- Hemk2: (TS17, RNA in situ) PMID:12466854
- Hes6: (TS20, RNA in situ) PMID:10906477; (TS21, RNA in situ) PMID:10906477; 2 more
- Hesx1: (TS13, RT-PCR) PMID:10725233; (TS15, RT-PCR) PMID:10725233
- Hgf (hepatocyte growth factor): (TS24, RT-PCR) PMID:23548689
- Hhex: (TS12, RNA in situ) PMID:9389666
- Hic1: (TS20, RNA in situ) PMID:10072440; (TS19, RNA in situ) PMID:10072440; 1 more
- Hif1a (hypoxia inducible factor 1, alpha subunit): (TS15, RNA in situ) PMID:9545558
- Hivep2: (TS21, RNA in situ) PMID:14624490; (TS20, RNA in situ) PMID:14624490; 2 more
- Hlcs: (TS17, RNA in situ) PMID:12466854
- Hlx: (TS20, RNA in situ) PMID:8901056
- Hmga1: (TS20, RNA in situ) PMID:8957086
- Hmga2: (TS20, RNA in situ) PMID:9824208
- Hmgn1: (TS22, RNA in situ) PMID:12466854; (TS17, RNA in situ) PMID:12466854
- Hnf1a: (TS20, RNA in situ) PMID:1685988; (TS24, RNA in situ) PMID:1685988
- Hnf1b: (TS13, knock-in reporter) PMID:10518496; (TS14, RNA in situ) PMID:1685890; 2 more
- Hnf4a: (TS21, RNA in situ) PMID:8052626
- Hnrnph1: (TS19, northern) PMID:11404082; (TS21, northern) PMID:11404082; 1 more
- Hoxa1: (TS15, RNA in situ) PMID:1673098
- Hoxa4 (homeobox A4): (TS16, RNA in situ) PMID:2576648; (TS20, RNA in situ) PMID:2576400; 4 more
- Hoxa5: (TS26, RNA in situ) PMID:2891502
- Hoxb1: (TS15, RNA in situ) PMID:9671595; (TS15, RNA in situ) PMID:1673098
- Hoxb3: (TS22, RT-PCR) PMID:1582411
- Hoxb4: (TS20, RNA in situ) PMID:2576400
- Hoxb5: (TS23, RNA in situ) PMID:2458220; (TS16, immunohistochemistry) PMID:1353982; 4 more
- Hoxb7: (TS16, RNA in situ) PMID:1983116; (TS22, RNA in situ) PMID:1983116; 1 more
- Hoxc5: (TS20, RNA in situ) PMID:1976088
- Hoxd4: (TS20, RNA in situ) PMID:2576400
- Hoxd8: (TS20, RNA in situ) PMID:1982431
- Hpn: (TS23, RNA in situ) PMID:12744720
- Hsd3b7: (TS23, RNA in situ) PMID:21267068
- Hsf2bp: (TS17, RNA in situ) PMID:12466854
- Hspa13: (TS17, RNA in situ) PMID:12466854; (TS22, RNA in situ) PMID:12466854
- Hspg2 (perlecan (heparan sulfate proteoglycan 2)): (TS16, immunohistochemistry) PMID:8951060
- Htr2a (5-hydroxytryptamine (serotonin) receptor 2A): (TS24, RT-PCR) PMID:10627607; (TS16, immunohistochemistry) PMID:10978843; 1 more
- Htr2b: (TS16, immunohistochemistry) PMID:10978843; (TS24, RT-PCR) PMID:10627607
- Hunk: (TS17, RNA in situ) PMID:12466854; (TS22, RNA in situ) PMID:12466854
- Id1: (TS15, RNA in situ) PMID:1426618
- Id3: (TS25, RNA in situ) PMID:7547505; (TS21, RNA in situ) PMID:7655079
- Ifitm1: (TS19, knock-in reporter) PMID:23115618; (TS15, knock-in reporter) PMID:23115618; 2 more
- Ifnar1: (TS17, RNA in situ) PMID:12466854; (TS22, RNA in situ) PMID:12466854
- Ifnar2: (TS22, RNA in situ) PMID:12466854
- Ifngr2: (TS17, RNA in situ) PMID:12466854; (TS22, RNA in situ) PMID:12466854
- Igf2: (TS21, RNA in situ) PMID:11923202
- Igsf5: (TS22, RNA in situ) PMID:12466854; (TS17, RNA in situ) PMID:12466854
- Igsf8: (TS17, RNA in situ) PMID:12595239; (TS15, RNA in situ) PMID:12595239
- Ihh: (TS20, RNA in situ) PMID:9079674; (TS24, northern) PMID:9079674; 3 more
- Il10rb: (TS17, RNA in situ) PMID:12466854; (TS22, RNA in situ) PMID:12466854
- Il13: (TS24, RT-PCR) PMID:9619371; (TS26, RT-PCR) PMID:9619371; 4 more
- Il15: (TS26, RT-PCR) PMID:9619371; (TS23, RT-PCR) PMID:9619371; 5 more
- Il7: (TS19, RT-PCR) PMID:9619371; (TS21, RT-PCR) PMID:9619371; 6 more
- Il7r: (TS21, immunohistochemistry) PMID:10330270
- Il9: (TS24, RT-PCR) PMID:9619371; (TS22, RT-PCR) PMID:9619371; 7 more
- Inafm2: (TS22, RNA in situ) PMID:41650465; (TS25, RNA in situ) PMID:41650465; 2 more
- Ins1: (TS15, RT-PCR) PMID:10725233
- Ins2: (TS17, RT-PCR) PMID:17936263; (TS15, RT-PCR) PMID:10725233
- Ippk: (TS14, knock-in reporter) PMID:15939868
- Irs4: (TS19, RT-PCR) PMID:19164599; (TS22, RT-PCR) PMID:19164599; 1 more
- Isl1: (TS17, RT-PCR) PMID:17936263
- Itga4: (TS15, immunohistochemistry) PMID:9758701
- Itga7: (TS19, RNA in situ) PMID:9019241
- Itgb1: (TS25, immunohistochemistry) PMID:23608456
- Itgb2 (integrin beta 2): (TS17, RNA in situ) PMID:12466854
- Itln1: (TS21, immunohistochemistry) PMID:16936804
- Itsn1: (TS17, RNA in situ) PMID:12466854
- Jade1: (TS14, knock-in reporter) PMID:14612400
- Jam2: (TS17, RNA in situ) PMID:12466854
- Jtb: (TS20, RNA in situ) PMID:41155247
- Kat5: (TS28, northern) PMID:17517537
- Kat6b: (TS28, RNA in situ) PMID:10821753; (TS28, northern) PMID:10821753
- Kat8 (K(lysine) acetyltransferase 8): (TS28, northern) PMID:17517537
- Kcne1: (TS17, RNA in situ) PMID:12466854
- Kcnh2: (TS21, RNA in situ) PMID:14643686
- Kcnh7: (TS21, RNA in situ) PMID:14643686
- Kcnj15: (TS17, RNA in situ) PMID:12466854
- Kcnq1: (TS24, RT-PCR) PMID:9467008; (TS24, northern) PMID:9467008; 7 more
- Kdm6a: (TS21, RT-PCR) PMID:9499428
- Kdm6b: (TS24, RNA in situ) PMID:23103168
- Kdr: (TS12, RNA in situ) PMID:10473142; (TS20, RNA in situ) PMID:8223275; 1 more
- KF876689: (TS17, RNA in situ) PMID:24939938
- Kif5a: (TS22, RT-PCR) PMID:31818953
- Kit: (TS16, RT-PCR) PMID:9058795; (TS18, RT-PCR) PMID:9058795; 5 more
- Kitl: (TS22, RT-PCR) PMID:9619371; (TS21, RT-PCR) PMID:9619371; 7 more
- Klb: (TS23, RNA in situ) PMID:11044614; (TS20, RNA in situ) PMID:11044614
- Klf13 (Kruppel-like transcription factor 13): (TS24, RNA in situ) PMID:11335124; (TS21, RNA in situ) PMID:11335124
- Klf16: (TS20, RNA in situ) PMID:11744383
- Klf4: (TS17, RNA in situ) PMID:10767086; (TS23, RNA in situ) PMID:10767086
- Klf5: (TS17, RNA in situ) PMID:10767086; (TS23, RNA in situ) PMID:10767086; 1 more
- Klf6: (TS24, RNA in situ) PMID:11472850; (TS26, RNA in situ) PMID:11472850
- Klf9: (TS18, RNA in situ) PMID:11335124; (TS12, RNA in situ) PMID:11335124; 2 more
- Kras: (TS23, RT-PCR) PMID:9362444; (TS26, RT-PCR) PMID:9362444
- Krt18: (TS17, RNA in situ) PMID:12533792
- Krt19: (TS14, RNA in situ) PMID:11062258; (TS14, knock-in reporter) PMID:11062258
- Krtap11-1: (TS22, RNA in situ) PMID:12466854; (TS17, RNA in situ) PMID:12466854
- Krtap12-1: (TS17, RNA in situ) PMID:12466854
- L1cam: (TS19, RNA in situ) PMID:18565740
- Lama1: (TS20, northern) PMID:8359228
- Lamb1: (TS20, northern) PMID:8359228
- Lamc1: (TS20, northern) PMID:8359228
- Lamp1 (lysosomal-associated membrane protein 1): (TS15, immunohistochemistry) PMID:25009997
- Lbh: (TS12, RNA in situ) PMID:11336496; (TS15, RNA in situ) PMID:11336496; 2 more
- Lca5: (TS17, RNA in situ) PMID:12466854
- Lcp1 (lymphocyte cytosolic protein 1): (TS17, immunohistochemistry) PMID:7655078
- Lef1: (TS19, RNA in situ) PMID:29031500
- Lhx1: (TS12, knock-in reporter) PMID:26494787; (TS13, knock-in reporter) PMID:26494787
- Lhx9: (TS21, RT-PCR) PMID:18577233
- Lif: (TS24, RNase protection) PMID:7689430; (TS26, RNase protection) PMID:7689430; 1 more
- Lims1 (LIM and senescent cell antigen-like domains 1): (TS23, RNA in situ) PMID:21267068
- Lingo3: (TS15, RNA in situ) PMID:18297755
- Lmo7: (TS17, RNA in situ) PMID:19035355; (TS19, RNA in situ) PMID:19035355
- Lrfn3: (TS17, RNA in situ) PMID:18848646
- Lrfn4 (leucine rich repeat and fibronectin type III domain containing 4): (TS17, RNA in situ) PMID:18848646
- Lrig1 (leucine-rich repeats and immunoglobulin-like domains 1): (TS17, RNA in situ) PMID:18848646
- Lrrc3: (TS17, RNA in situ) PMID:12466854
- Lrrk1 (leucine-rich repeat kinase 1): (TS16, RNA in situ) PMID:23675505; (TS28, northern) PMID:18045479
- Lrrk2: (TS28, northern) PMID:18045479
- Lrrn3: (TS17, RNA in situ) PMID:18848646
- Lss: (TS17, RNA in situ) PMID:12466854; (TS22, RNA in situ) PMID:12466854
- Ltn1: (TS17, RNA in situ) PMID:12466854
- Lyve1: (TS25, immunohistochemistry) PMID:18304521
- Mab21l2: (TS20, RNA in situ) PMID:10556287; (TS17, RNA in situ) PMID:10556287
- Mafb: (TS28, RT-PCR) PMID:19164599; (TS22, RT-PCR) PMID:19164599; 1 more
- Man1a: (TS26, RNA in situ) PMID:17121831; (TS25, RNA in situ) PMID:17121831
- Man1a2 (mannosidase, alpha, class 1A, member 2): (TS26, RNA in situ) PMID:17121831; (TS25, RNA in situ) PMID:17121831; 2 more

Identifier: EMAPA:16247
Parent terms: part of alimentary system
Child terms with annotated genes: foregut diverticulum (2335); hindgut diverticulum (130); midgut (2206); foregut-midgut junction (3328); foregut (6274); pharynx (3123); hindgut (774); esophagus (2740); stomach (4213); thyroid gland (1874); pancreas (3158); perineal body (2); gut gland (3803); duodenum (913); parathyroid gland (523); intestine (4850); gut lumen (4); gut mesenchyme (480); gut mesentery (268); gut epithelium (1346); gut endoderm (148); gut muscularis (103); thymus/parathyroid primordium (18); gut mucosa (32); gut serosa (12)
